Organism: Homo sapiens
Source: Harmonizome dataset GO Biological Process Annotations 2023
Set type: biological process
Association: gene-biological process associations from curated gene annotations
Measurement: association by literature curation

Genes (7):
- AKNA (AT-hook transcription factor)
- YTHDF2 (YTH N6-methyladenosine RNA binding protein F2)
- TRPV4 (transient receptor potential cation channel subfamily V member 4)
- METTL3 (methyltransferase 3, N6-adenosine-methyltransferase complex catalytic subunit)
- SPI1 (Spi-1 proto-oncogene)
- ABCA12 (ATP binding cassette subfamily A member 12)
- CDSN (corneodesmosin)

Set: delamination
Link: http://amigo.geneontology.org/amigo/term/GO_0060232
